Organism: Homo sapiens
Source: DISEASES (Jensen lab), knowledge channel; confidence from 1 to 5

Genes annotated directly (2):
- KRT12 (keratin 12): confidence 5, MedlinePlus
- KRT3 (keratin 3): confidence 5, MedlinePlus

Term: Meesmann corneal dystrophy
An epithelial and subepithelial dystrophy that is characterized by the formation of tiny round cysts in the corneal epithelium.
Identifier: DOID:0060451
Synonyms: juvenile epithelial corneal dystrophy of Meesmann; Juvenile Hereditary Epithelial Dystrophy; MECD; Meesman's corneal dystrophy; Meesmann corneal dystrophies; Meesmann corneal epithelial dystrophy
Parent terms: is a epithelial and subepithelial dystrophy
